Structure: larval H-cell
Species: Drosophila melanogaster
Database: Alliance of Genome Resources curated wild-type expression
Description: Dopaminergic midline interneuron of the larval ventral nerve cord whose cell body is dorsal to the VUM and MNB cells.
Identifier: FBbt:00110179
Synonyms: dopaminergic H-cell interneuron; H cell
Parent terms: is a larval MP3 neuron; is a larval dopaminergic neuron

Genes expressed here (17):
- ple (pale): (embryonic stage 13, RNA in situ) PMID:16631157; (embryonic stage 17, RNA in situ) PMID:16631157; 1 more
- SNF4Agamma (SNF4/AMP-activated protein kinase gamma subunit): (embryonic stage 13, RNA in situ) PMID:16631157; (embryonic stage 17, RNA in situ) PMID:16631157
- tup (tailup): (embryonic stage 15, immunohistochemistry) PMID:21558367; (embryonic stage 14, immunohistochemistry) PMID:21558367; 6 more
- 5-HT1A (5-hydroxytryptamine (serotonin) receptor 1A): (embryonic stage 17, RNA in situ) PMID:16631157; (embryonic stage 14, RNA in situ) PMID:21558367
- GluRIA (Glutamate receptor IA): (embryonic stage 17, RNA in situ) PMID:16631157
- Vmat (Vesicular monoamine transporter): (embryonic stage 17, RNA in situ) PMID:16631157; (embryonic stage 14, RNA in situ) PMID:21558367
- DAT (Dopamine transporter): (embryonic stage 14, RNA in situ) PMID:21558367; (embryonic stage 17, RNA in situ) PMID:16631157
- SoxN (SoxNeuro): (embryonic stage 12, immunohistochemistry) PMID:21558367; (embryonic stage 17, RNA in situ) PMID:16631157; 8 more
- sc (scute): (embryonic stage 16, immunohistochemistry) PMID:21558367; (embryonic stage 17, immunohistochemistry) PMID:21558367; 2 more
- elav (embryonic lethal abnormal vision): (embryonic stage 17, immunohistochemistry) PMID:16631157; (embryonic stage 13, immunohistochemistry) PMID:16631157
- Dh44-R1 (Diuretic hormone 44 receptor 1): (embryonic stage 16, RNA in situ) PMID:23010511; (embryonic stage 17, RNA in situ) PMID:23010511
- nub (nubbin): (embryonic stage 13, RNA in situ) PMID:16631157
- NPFR (Neuropeptide F receptor): (embryonic stage 14, RNA in situ) PMID:21558367; (embryonic stage 17, RNA in situ) PMID:16631157
- B-H1 (BarH1): (embryonic stage 14, RNA in situ) PMID:21558367; (embryonic stage 17, RNA in situ) PMID:21558367; 6 more
- Dh31-R (Diuretic hormone 31 Receptor): (embryonic stage 16, RNA in situ) PMID:23010511; (embryonic stage 17, RNA in situ) PMID:23010511
- l(1)sc (lethal of scute): (embryonic stage 11, immunohistochemistry) PMID:21558367
- pdm2 (POU domain protein 2): (embryonic stage 13, RNA in situ) PMID:16631157
